Regulon: AT5G63260 binding targets (part 2 of 2)
Species: Arabidopsis thaliana
Database: Plant Cistrome DAP-seq (O'Malley et al. 2016)
Family: C3H
Product: Zinc finger C-x8-C-x5-C-x3-H type family protein
GEO sample: GSM1925260
Assay: DAP-seq on native, methylated leaf genomic DNA
Peaks: 14312
Target rule: peak summit from 1,000 bp upstream to 200 bp downstream of the gene start

Genes with a peak near their start, continued:
AT4G18690, AT4G18815, AT4G19010, AT4G19050, AT4G19060, AT4G19095, AT4G19150, AT4G19160, AT4G19180, AT4G19191, AT4G19200, AT4G19360, AT4G19400, AT4G19410, AT4G19440, AT4G19460, AT4G19830, AT4G19925, AT4G19970, AT4G20040, AT4G20095, AT4G20190, AT4G20390, AT4G20430, AT4G20760,
AT4G20800, AT4G20970, AT4G21216, AT4G21240, AT4G21500, AT4G21520, AT4G21700, AT4G21865, AT4G21910, AT4G21920, AT4G21930, AT4G22000, AT4G22060, AT4G22160, AT4G22165, AT4G22212, AT4G22440, AT4G22505, AT4G22513, AT4G22560, AT4G22730, AT4G22840, AT4G22860, AT4G22900, AT4G22980,
AT4G23040, AT4G23050, AT4G23340, AT4G23370, AT4G23380, AT4G23390, AT4G23520, AT4G23530, AT4G23670, AT4G23895, AT4G23930, AT4G24015, AT4G24060, AT4G24110, AT4G24231, AT4G24265, AT4G24300, AT4G24310, AT4G24565, AT4G24710, AT4G24840, AT4G24970, AT4G25030, AT4G25160, AT4G25170,
AT4G25433, AT4G25710, AT4G25719, AT4G25835, AT4G25980, AT4G26040, AT4G26280, AT4G26390, AT4G26400, AT4G26410, AT4G26490, AT4G26540, AT4G26620, AT4G26675, AT4G26701, AT4G26710, AT4G26790, AT4G26810, AT4G26950, AT4G27220, AT4G27240, AT4G27250, AT4G27435, AT4G27560, AT4G27585,
AT4G27590, AT4G27660, AT4G27740, AT4G27980, AT4G28100, AT4G28160, AT4G28290, AT4G28330, AT4G28370, AT4G28380, AT4G28650, AT4G28690, AT4G28770, AT4G28775, AT4G28780, AT4G28800, AT4G28811, AT4G28940, AT4G29020, AT4G29033, AT4G29035, AT4G29100, AT4G29110, AT4G29420, AT4G29560,
AT4G29590, AT4G29600, AT4G29620, AT4G29640, AT4G29650, AT4G29680, AT4G29950, AT4G30020, AT4G30250, AT4G30330, AT4G30350, AT4G30470, AT4G30500, AT4G30770, AT4G30940, AT4G31000, AT4G31030, AT4G31100, AT4G31240, AT4G31248, AT4G31250, AT4G31265, AT4G31280, AT4G31360, AT4G31450,
AT4G31460, AT4G31620, AT4G31660, AT4G31695, AT4G31740, AT4G31760, AT4G31830, AT4G32000, AT4G32020, AT4G32140, AT4G32265, AT4G32272, AT4G32290, AT4G32350, AT4G32440, AT4G32600, AT4G32990, AT4G33110, AT4G33160, AT4G33280, AT4G33290, AT4G33440, AT4G33590, AT4G33700, AT4G33740,
AT4G33820, AT4G33890, AT4G33985, AT4G34220, AT4G34630, AT4G35080, AT4G35110, AT4G35380, AT4G35540, AT4G35720, AT4G35733, AT4G35750, AT4G35820, AT4G35987, AT4G36032, AT4G36140, AT4G36170, AT4G36268, AT4G36270, AT4G36430, AT4G36470, AT4G36520, AT4G36580, AT4G36590, AT4G36635,
AT4G36750, AT4G36840, AT4G36970, AT4G37080, AT4G37100, AT4G37110, AT4G37180, AT4G37210, AT4G37240, AT4G37250, AT4G37295, AT4G37520, AT4G37550, AT4G37660, AT4G37690, AT4G37860, AT4G37900, AT4G38050, AT4G38250, AT4G38340, AT4G38670, AT4G38780, AT4G38781, AT4G38790, AT4G38810,
AT4G39040, AT4G39170, AT4G39230, AT4G39235, AT4G39270, AT4G39360, AT4G39380, AT4G39680, AT4G39700, AT4G39720, AT4G39750, AT4G39753, AT4G39810, AT4G39820, AT4G39830, AT4G39840, AT4G39985, AT4G40040, AT4G40080, AT5G01020, AT5G01030, AT5G01050, AT5G01090, AT5G01140, AT5G01170,
AT5G01200, AT5G01250, AT5G01300, AT5G01570, AT5G01590, AT5G01660, AT5G01710, AT5G01712, AT5G01720, AT5G01732, AT5G01950, AT5G01960, AT5G02330, AT5G02435, AT5G02440, AT5G02540, AT5G02550, AT5G02570, AT5G02580, AT5G02700, AT5G02710, AT5G02890, AT5G02910, AT5G02930, AT5G03180,
AT5G03310, AT5G03350, AT5G03360, AT5G03380, AT5G03390, AT5G03460, AT5G03480, AT5G03490, AT5G03560, AT5G03580, AT5G03590, AT5G03640, AT5G03750, AT5G03820, AT5G03830, AT5G03870, AT5G03890, AT5G04020, AT5G04080, AT5G04267, AT5G04310, AT5G04350, AT5G04500, AT5G04550, AT5G04680,
AT5G04710, AT5G04730, AT5G04780, AT5G04920, AT5G04980, AT5G05090, AT5G05365, AT5G05420, AT5G05650, AT5G05790, AT5G05960, AT5G05985, AT5G06120, AT5G06125, AT5G06130, AT5G06330, AT5G06370, AT5G06380, AT5G06490, AT5G06570, AT5G06610, AT5G06670, AT5G06685, AT5G06700, AT5G06810,
AT5G07030, AT5G07040, AT5G07152, AT5G07322, AT5G07330, AT5G07360, AT5G07710, AT5G07800, AT5G07940, AT5G07980, AT5G08340, AT5G08350, AT5G08480, AT5G08670, AT5G08680, AT5G09345, AT5G09445, AT5G09460, AT5G09461, AT5G09462, AT5G09463, AT5G09720, AT5G09800, AT5G09820, AT5G09840,
AT5G09850, AT5G10020, AT5G10040, AT5G10060, AT5G10278, AT5G10290, AT5G10350, AT5G10460, AT5G10570, AT5G10580, AT5G10590, AT5G10750, AT5G10820, AT5G10830, AT5G10890, AT5G10946, AT5G10970, AT5G10980, AT5G10990, AT5G11130, AT5G11330, AT5G11470, AT5G11500, AT5G11770, AT5G11780,
AT5G11990, AT5G12120, AT5G12150, AT5G12190, AT5G12236, AT5G12310, AT5G12320, AT5G12420, AT5G12460, AT5G12890, AT5G12970, AT5G13250, AT5G13370, AT5G13620, AT5G13760, AT5G13770, AT5G13880, AT5G14020, AT5G14030, AT5G14090, AT5G14120, AT5G14210, AT5G14370, AT5G14480, AT5G14495,
AT5G14770, AT5G14850, AT5G14860, AT5G14920, AT5G14970, AT5G15000, AT5G15260, AT5G15265, AT5G15520, AT5G15560, AT5G15640, AT5G15660, AT5G15670, AT5G15750, AT5G15790, AT5G15815, AT5G15820, AT5G15845, AT5G15870, AT5G15880, AT5G15940, AT5G15948, AT5G15950, AT5G16010, AT5G16030,
AT5G16040, AT5G16090, AT5G16110, AT5G16285, AT5G16286, AT5G16360, AT5G16410, AT5G16420, AT5G16450, AT5G16567, AT5G16610, AT5G16680, AT5G16700, AT5G16720, AT5G16870, AT5G16880, AT5G17080, AT5G17233, AT5G17270, AT5G17440, AT5G17600, AT5G17630, AT5G17760, AT5G17840, AT5G17847,
AT5G17850, AT5G17960, AT5G17980, AT5G18130, AT5G18260, AT5G18310, AT5G18420, AT5G18600, AT5G18720, AT5G18840, AT5G18950, AT5G18980, AT5G19060, AT5G19257, AT5G19440, AT5G19473, AT5G19570, AT5G19700, AT5G19830, AT5G19870, AT5G19875, AT5G19900, AT5G19950, AT5G19960, AT5G20090,
AT5G20100, AT5G20120, AT5G20181, AT5G20600, AT5G20610, AT5G20700, AT5G20810, AT5G20860, AT5G20940, AT5G21030, AT5G21090, AT5G21910, AT5G22180, AT5G22190, AT5G22210, AT5G22270, AT5G22310, AT5G22430, AT5G22530, AT5G22540, AT5G22550, AT5G22555, AT5G22780, AT5G22791, AT5G22810,
AT5G22850, AT5G23155, AT5G23170, AT5G23240, AT5G23350, AT5G23360, AT5G23370, AT5G23405, AT5G23460, AT5G23480, AT5G23665, AT5G23760, AT5G23830, AT5G23910, AT5G23970, AT5G24155, AT5G24165, AT5G24180, AT5G24210, AT5G24240, AT5G24250, AT5G24318, AT5G24390, AT5G24430, AT5G24593,
AT5G24600, AT5G24620, AT5G24680, AT5G24735, AT5G24760, AT5G24870, AT5G24880, AT5G25050, AT5G25240, AT5G25265, AT5G25280, AT5G25360, AT5G25410, AT5G25470, AT5G25475, AT5G25840, AT5G26060, AT5G26070, AT5G26080, AT5G26090, AT5G26100, AT5G26190, AT5G26200, AT5G26280, AT5G26300,
AT5G26330, AT5G26620, AT5G26630, AT5G26680, AT5G26730, AT5G26740, AT5G26800, AT5G26848, AT5G26912, AT5G27220, AT5G27889, AT5G27890, AT5G27930, AT5G28000, AT5G28040, AT5G28090, AT5G28160, AT5G28690, AT5G29054, AT5G29613, AT5G32440, AT5G33330, AT5G33370, AT5G35050, AT5G35160,
AT5G35380, AT5G35430, AT5G35450, AT5G35525, AT5G35526, AT5G35580, AT5G35603, AT5G35945, AT5G35950, AT5G35970, AT5G36001, AT5G36190, AT5G37160, AT5G37310, AT5G37474, AT5G37560, AT5G37730, AT5G37840, AT5G37980, AT5G38000, AT5G38070, AT5G38155, AT5G38160, AT5G38170, AT5G38270,
AT5G38310, AT5G38440, AT5G38570, AT5G38760, AT5G38790, AT5G38895, AT5G38960, AT5G39120, AT5G39250, AT5G39380, AT5G39410, AT5G39580, AT5G39581, AT5G39850, AT5G40348, AT5G40400, AT5G40470, AT5G40540, AT5G40600, AT5G40640, AT5G40700, AT5G40710, AT5G40830, AT5G40855, AT5G40860,
AT5G40960, AT5G40970, AT5G40980, AT5G41050, AT5G41060, AT5G41100, AT5G41180, AT5G41380, AT5G41450, AT5G41500, AT5G41612, AT5G41620, AT5G41685, AT5G41730, AT5G41740, AT5G41750, AT5G41760, AT5G42053, AT5G42146, AT5G42200, AT5G42203, AT5G42360, AT5G42405, AT5G42420, AT5G42430,
AT5G42500, AT5G42504, AT5G42570, AT5G42660, AT5G42680, AT5G42720, AT5G42895, AT5G43000, AT5G43180, AT5G43200, AT5G43210, AT5G43230, AT5G43403, AT5G43490, AT5G43535, AT5G43540, AT5G43695, AT5G43790, AT5G43960, AT5G44005, AT5G44080, AT5G44220, AT5G44260, AT5G44306, AT5G44550,
AT5G44565, AT5G44578, AT5G44582, AT5G44910, AT5G44950, AT5G44973, AT5G45000, AT5G45120, AT5G45180, AT5G45310, AT5G45320, AT5G45540, AT5G45720, AT5G45740, AT5G45745, AT5G45850, AT5G45910, AT5G45920, AT5G45973, AT5G46010, AT5G46080, AT5G46310, AT5G46500, AT5G46550, AT5G46595,
AT5G46770, AT5G46870, AT5G46874, AT5G46915, AT5G46920, AT5G47060, AT5G47130, AT5G47150, AT5G47180, AT5G47260, AT5G47430, AT5G47435, AT5G47440, AT5G47540, AT5G47660, AT5G47790, AT5G47800, AT5G47900, AT5G47930, AT5G48020, AT5G48175, AT5G48465, AT5G48470, AT5G48490, AT5G48500,
AT5G48605, AT5G48630, AT5G48640, AT5G48650, AT5G48657, AT5G48660, AT5G48680, AT5G48750, AT5G48800, AT5G48940, AT5G48970, AT5G49040, AT5G49050, AT5G49280, AT5G49320, AT5G49334, AT5G49350, AT5G49410, AT5G49800, AT5G49950, AT5G49960, AT5G50010, AT5G50011, AT5G50012, AT5G50040,
AT5G50090, AT5G50115, AT5G50120, AT5G50150, AT5G50290, AT5G50360, AT5G50361, AT5G50410, AT5G50780, AT5G50801, AT5G50860, AT5G50915, AT5G51110, AT5G51160, AT5G51190, AT5G51260, AT5G51270, AT5G51410, AT5G51570, AT5G51610, AT5G51650, AT5G51730, AT5G51780, AT5G51880, AT5G51920,
AT5G52010, AT5G52270, AT5G52280, AT5G52430, AT5G52840, AT5G52882, AT5G52965, AT5G52970, AT5G53020, AT5G53030, AT5G53140, AT5G53144, AT5G53451, AT5G53486, AT5G53570, AT5G53680, AT5G53710, AT5G53720, AT5G53730, AT5G53740, AT5G53750, AT5G53810, AT5G53820, AT5G53880, AT5G54067,
AT5G54148, AT5G54210, AT5G54400, AT5G54480, AT5G54531, AT5G54700, AT5G54830, AT5G54950, AT5G54980, AT5G55430, AT5G55507, AT5G55580, AT5G55620, AT5G55660, AT5G55750, AT5G55830, AT5G55950, AT5G55980, AT5G56040, AT5G56050, AT5G56060, AT5G56220, AT5G56260, AT5G56365, AT5G56369,
AT5G56430, AT5G56480, AT5G56520, AT5G56530, AT5G56560, AT5G56690, AT5G56745, AT5G56790, AT5G56810, AT5G56865, AT5G56880, AT5G56890, AT5G56920, AT5G57010, AT5G57040, AT5G57060, AT5G57130, AT5G57330, AT5G57410, AT5G57500, AT5G57535, AT5G57710, AT5G57750, AT5G57790, AT5G57840,
AT5G57887, AT5G57910, AT5G57970, AT5G58000, AT5G58110, AT5G58120, AT5G58340, AT5G58390, AT5G58490, AT5G58610, AT5G58640, AT5G58900, AT5G59105, AT5G59110, AT5G59210, AT5G59360, AT5G59390, AT5G59460, AT5G59770, AT5G59900, AT5G59960, AT5G60142, AT5G60150, AT5G60190, AT5G60250,
AT5G60370, AT5G60400, AT5G60470, AT5G60530, AT5G60610, AT5G60650, AT5G60700, AT5G61110, AT5G61190, AT5G61330, AT5G61390, AT5G61400, AT5G61412, AT5G61680, AT5G62080, AT5G62150, AT5G62290, AT5G62560, AT5G62576, AT5G62620, AT5G62660, AT5G62800, AT5G62900, AT5G62910, AT5G63020,
AT5G63063, AT5G63100, AT5G63135, AT5G63180, AT5G63190, AT5G63710, AT5G64030, AT5G64320, AT5G64341, AT5G64342, AT5G64343, AT5G64710, AT5G64735, AT5G64780, AT5G64816, AT5G65240, AT5G65250, AT5G65300, AT5G65320, AT5G65445, AT5G65600, AT5G65660, AT5G65687, AT5G65920, AT5G65980,
AT5G66070, AT5G66370, AT5G66420, AT5G66480, AT5G66490, AT5G66500, AT5G66580, AT5G66607, AT5G66815, AT5G66817, AT5G66820, AT5G67090, AT5G67120, AT5G67140, AT5G67170, AT5G67350, AT5G67430, AT5G67460, AT5G67490, AT5G67630, ATARD2, ATAUX2-11, ATBETAFRUCT4, ATBFRUCT1, ATCAD4,
ATCHX1, ATCHX8, ATCS, ATCSA-1, ATCSLC08, ATCTH, ATDAD1, ATE2F2, ATECP31, ATG18D, ATG18G, ATGP4, ATH1, ATHB-15, AtHB23, ATHM3, AtIPCS1, ATK2, ATK3, AtkdsA1, ATL2, ATL5, ATL63, ATLP-1, ATM,
ATMAK3, ATMND1, ATMPK13, ATMYC1, ATN, ATPMEPCRD, ATR1, ATRX, ATS2, ATS3, AtS40-3, ATSAC1B, ATSDI1, ATTPPA, ATTPS6, ATU2AF65A, ATXR6, AUF1, AUG4, AUG7, AVA-P2, AVP1, B ALPHA, B120, B160,
BAG6, BAK1, BAM2, BAM3, BAP2, BBX12, BBX13, BBX14, BBX16, BBX30, BBX8, BCAT7, BCE2, BEH3, BEL10, BES1, BET10, BETA-OHASE 1, BETA-VPE, BGAL10, BGAL14, BGAL9, BGLU2, BGLU7, BG_PPAP,
bHLH104, bHLH121, BIK1, BKI1, BLH11, BLH5, BLI, BLT, BMY3, BNS, BOB1, BON2, BPC3, BPS2, BRI1, BRL1, BRL2, BRL3, BRX-LIKE3, BSK5, BSK6, BSL2, BT5, BUBR1, bZIP,
bZIP16, bZIP19, bZIP2, BZIP25, BZIP27, bZIP4, bZIP44, bZIP5, BZIP53, bZIP58, bZIP7, BZIP9, BZO1, BZS1, C/VIF1, C/VIF2, CAB2, CAD1, CALS1, CAM2, CAM4, CAM9, CAMBP25, CAND1, CASP,
CASP3, CASP5, CB5-C, CBF4, CCB1, CcdA, CCMH, CCP2, CCP3, CCR1, CCR2, CDC20.2, CDC20.4, cdc2cAt, CDF1, CDF2, CDKD1;1, CDPK6, CDPK9, CDS4, CDT1, CEL2, CEL3, CEN2, CER7,
CERK1, CH1, CHR11, chr31, CHR34, CHR38, CHUP1, CHX12, CHX18, CHX21, CHX3, CID12, CID3, CIL, CIP1, CIPK15, CIPK4, CIPK8, CK1, CKA1, CKA3, CKS, CKX6, CKX7, CLE14,
CLE16, CLE18, CLE19, CLE22, CLE26, CLE41, CLE44, CLE45, CLE5, CLE9, CLO4, CLP2, CLPB2, CLPB4, CLT3, CML11, CMT2, CNGC14, CNGC15, CNGC8, CNI1, CNX1, CO, COI1, COL1,
COL2, COL9, COP1, COPT3, CP12-1, CPK1, CPK2, CPK25, CPL5, Cpn60beta2, CPSF160, CRCK1, CRCK2, CRF1, CRF4, CRF6, CRK1, CRK18, CRK19, CRK2, CRK27, CRK3, CRK7, CRK8, CRLK1,
CRLK2, CRR3, CRR42, CRR6, CRY2, CSD2, CSDP1, CSLA01, CSLD2, CSLG2, CSN5A, CSN6B, CSP3, CSTF77, CSY2, CSY5, CTR1, CUC1, CUC3, CUL1, CUL3, CVP2, CW9, CWINV2, CYCA1;2,
CYCA2;4, CYCB2;2, CYCB2;4, CYCB3;1, CYCD3;1, CYCD3;3, CYCP3;2, CYCP4;1, CYP51G1, CYP702A8, CYP704B1, CYP705A12, CYP705A25, CYP705A27, CYP706A4, CYP708A2, CYP709B1, CYP71A13, CYP71A14, CYP71A25, CYP71B19, CYP71B22, CYP71B30P, CYP71B32, CYP71B38,
CYP722A1, CYP72A7, CYP76C3, CYP76C5, CYP76C6, CYP78A8, CYP78A9, CYP81D1, CYP81D5, CYP81F3, CYP84A4, CYP86A2, CYP88A3, CYP98A9, CYS2, CYSD1, D27, D6PKL1, DA1, DAC, DAD1, DAG1, DAG2, DAR2, DAR3,
DAR6, DAR7, DBP1, DCL1, DCL3, DDI1, DEAR2, DEK1, DEL1, DFL1, DFO, DGK2, DGK3, DGL, DGR1, DGS1, DHDPS1, DHDPS2, DHNAT1, DIC2, DIN11, DJ1A, DL1C, DML1, DMP7,
DMS11, DOF2, DOR, DPA4, DPBF2, DPD1, DPE1, DPMS3, DREB19, DREB2A, DRL1, DRNL, DRT101, DSEL, DTA4, DUR, DWA2, DXR, E12A11, E13L3, EB1a, EBP, EBS3, EC1.2, ECA2,
ECA4, ECHIA, ECIP1, ECT1, ECT2, ECT3, ECT8, EDA14, EDA18, EDA2, EDA21, EDA3, EDA32, EDA36, EDA40, EDL3, EDR2, EDS5, EEL, EFE, EGY1, EHB1, EHD1, EIF4A-2, EIF4A1,
EIF4G, EIL3, ELF3, ELF4, ELO1, ELO3, EMB1030, EMB1080, emb1129, emb1381, emb1427, emb1441, EMB1444, EMB1467, EMB1865, emb1997, emb2204, EMB2217, EMB2279, EMB2719, emb2731, emb2742, emb2746, EMB2752, EMB2754,
EMB2763, EMB2794, EMB3006, EMB3011, EMB3105, EMB3144, EML2, ENDO2, ENGase85B, ENODL10, ENODL14, ENODL15, ENODL16, ENODL3, ENODL4, ENODL9, ENT4, EOL2, EP3, EPS1, ERD15, ERD2, ERD6, ERF104, ERF73,
ERG28, ESC, ESL1, ETO1, EXL7, EXO, EXO70D1, EXO70H4, EXPA14, EXPA15, EXPA4, EXPA9, EXPB3, EXPB4, EXPB6, EXT12, EXT3, F8H, FAD2, FAF2, FAP2, FAS2, FBA4, FBH2, FBP7,
FBS4, FDH, FED A, Fes1A, FH6, FH8, FHL, FIM1, FIP1, FLA10, FLA17, FLS6, FMO, FMO GS-OX5, FNR2, FOA1, FOLB2, FOLK, FPS1, FRD3, FRS12, FRS4, FRUCT5, FT1, FTIP1,
FtsHi1, FUS12, FUS3, FUT11, FUT2, FUT5, G18E, G2484-1, G6PD1, G6PD4, GA2OX2, GA2OX4, GAD4, GAE4, GAE6, GAI, GALS1, GALS3, GALT1, GAMT2, GAPA, GAPA-2, GASA3, GAT1_2.1, GATA1,
GATA12, GATA15, GATA19, GATA23, GATA3, GATA5, GATA6, GATL2, GATL5, GAUT12, GAUT14, GAUT2, GCP2, GDCH, GDPD5, GGPS1, GH3.9, GH9B18, GH9B8, GH9C2, GID1A, GID1B, GID1C, GL3, GLB1,
GLC, GlcNAc1pUT1, GLIP3, GLN1.3, GLR1.3, GLR2.1, GLR2.2, GLR2.4, GLR2.7, GLR2.9, GLR3.5, GLR3.6, GLTP2, GLU1, GLX1, GLX2-1, GLX2-5, GMII, GolS4, GolS5, GONST4, GOS11, GOX2, GPK1, GPP1,
GPT1, GPX2, GR-RBP3, GRF1, GRF2, GRF6, GRI, GRP9, GRX480, GRXC1, GS2, GSH1, GSL04, GSL1, GSL11, GSL12, GSTF10, GSTF11, GSTT2, GSTU10, GSTU13, GSTU22, GSTU25, GSTU26, GSTU3,
GSTU4, GT13, GTA2, GTE6, GulLO3, GulLO4, GUS2, GUT1, GUT15, GYRB2, H2AXA, HA11, HA6, HAB1, HAE, HAM1, HAM4, HAP6, HAP8, HAT2, HAT3, HAT9, HB-2, HB1, HB2,
HB20, HB22, HB23, HB32, HB33, HB40, HCF106, HCF164, HCHIB, HCT, HDA6, HDA9, HDG1, HDG10, HDG12, HDG4, HDG8, HDG9, HEB1, HEC3, HEMA3, HEMG2, HERK1, HHP1, HHP2,
HIPP27, HIS4, HISN6B, HIT3, HK1, HKT1, HL, HMA5, HMG2, HMGB6, HOL1, HP6, HRB1, HSF1, HSFA6B, HSFC1, HSL1, HSP1, HSP18.2, HSP60, HSP70, HTA11, HTA12, HTA2, HTB2,
HTB4, HVA22A, HVA22B, HXK3, HYL1, HYR1, IAA15, IAA16, IAA18, IAA30, IAGLU, IAR3, IAR4, ICE1, ICK1, ICK3, ICU2, IDD11, IDD14, IDD4, IDD7, IDH-III, IDH-IV, IDH-VI, IDH2,
IDL1, IDN2, IIL1, ILL1, ILP1, IMPA-5, IMPA-6, IMPA-7, IPP1, IQD12, IQD13, IQD14, iqd15, IQD18, IQD23, IQD25, IQD26, IQD29, iqd33, IQD5, IRE1A, IREG1, IREG2, IRT3, IRX12,
IRX15-L, ISU1, ITN1, ITPK4, J2, J8, JAL23, JLO, JMJ18, JMJD5, JR1, KAB1, KAN2, KCO3, KCS10, KCS15, KCS18, KCS19, KCS4, KEA1, KEA4, KINESIN-13A, KLCR2, KNAT7, KNU,
KP1, KT1, KT5, KTF1, KUF1, KUOX1, KUP6, KUP9, LAC8, LACS3, LAG13, LARP1a, LAS, LAX3, LAZ1, LBD10, LBD15, LBD33, LBD39, LBD5, LBO1, LCB1, LCBK2, LCR, LCR15,
LCR23, LCR29, LCR30, LCR31, LCR39, LCR47, LCR57, LCR68, LCR7, LCR8, LCR81, LD, LDA, LDOX, LEA, LECRKA4.3, LEP, LEW1, LGO, LGT8, LHW, LigB, LIP1, LKP2, LNG1,
LOG2, LOG4, LOG5, LOH2, LOJ, LOL2, LOX3, LOX4, LP1, LPP3, LPP4, LPPbeta, LPPepsilon2, LPR1, LpxB, LRL1, LRL2, LSH2, LSH7, LSH8, LSM6A, LSU2, LTP, LUG, LUH,
LUL4, LUP1, LYM1, MAC3A, MAN7, MAP65-7, MAP70-2, MAPKKK14, MAPKKK16, MAPKKK5, MAPKKK6, MAPKKK7, MBD3, MBD9, MC6, MC8, MCA1, MCM5, MEE14, MEE21, MEE23, MEE40, MEE44, MEE5, MEE55,
MEE62, MEE65, MEE8, MEF21, MEF29, MEF3, MEF8, MEKK1, MES11, MES15, MES16, MES19, MES3, MES5, MES7, MFP2, MGT5, MIF2, MIOX5, MIR156d, MIR156g, MIR157a, MIR158b, MIR159a, MIR160b,
MIR160c, MIR163, MIR166b, MIR166c, MIR166e, MIR166f, MIR166g, MIR167c, MIR168a, MIR169l, MIR169m, MIR390a, MIR391, MIR395d, MIR395e, MIR395f, MIR397a, MIR398a, MIR399a, MIR399c, MIR407, MIR417, MIR418, MIR776, MIR822,
MIR831, MIR837, MIR839, MIR844, MIR866, MIR867, MIZ1, MKK4, MKK7, MKS1, ML2, MLO10, MLO12, MLO2, MLP-300B, MLP168, MLP328, MMD1, MNS2, MOB1-like, MOD1, MORF1, MORF9, MOS6, MP,
MPC, MPK1, MPK14, MPPalpha, MRL7, MRLK, MS1, MSD1, mSFC1, MSH4, MSI1, MSL10, MSL5, MSL6, MSL9, MSR1, MSRA5, MSRB2, MT2A, MT2B, mtHsc70-1, MTO2, MTO3, MUB1, MUB4,
MUM4, MYA2, MYB0, MYB1, MYB100, MYB102, MYB104, MYB105, MYB107, MYB118, MYB119, MYB16, MYB19, MYB22, MYB33, MYB41, MYB5, MYB55, MYB58, MYB59, MYB6, MYB60, MYB61, MYB63, MYB68,
MYB7, MYB80, MYB81, MYB84, MYB86, MYB87, MYB92, MYB96, MYBC1, MYBL2, MYC3, MYC4, MYR1, NAC005, NAC012, NAC014, NAC028, NAC032, NAC044, NAC050, NAC052, NAC070, NAC073, NAC095, NAC096,
NAC097, NAC101, NAC103, NAC105, NAC3, NADK1, NADP-ME3, NADP-ME4, NAF1, NAGS2, NAI1, NANA, NAP, NAP1;1, NAP57, NAT7, NAT8, NCLPP7, NDC1, NdhL, NdhN, NdhS, NET1C, NET1D, NF-YA6,
NF-YB11, NF-YC3, NFU1, NFU4, NG1, NGA4, NHL12, NHL25, NIK1, NIK2, NIK3, NIMIN-2, NIP2;1, NIP5;1, NKS1, NLP7, NodGS, NOL, NP1, NP3, NPH3, NPH4, NPR1, NPU, NPY2,
NPY3, NPY4, NRAMP1, NRAMP2, NRP1, NRPB10, NRPB6A, NRPD1A, NRPD2A, NRPD2B, NRT1.9, NSP1, NST1, NTL, NTMC2T2.1, NTMC2T6.1, NTMC2T6.2, NTT1, NUDT10, NUDT17, NUDT2, NUDT3, NUDT8, NUDX25, NUDX27,
NUP1, NVL, OBF5, OCT1, OFP1, OFP12, OFP14, OFP16, OFP17, OFP2, OFP5, OFP6, OFP8, OMT1, OPR3, OPS, ORC3, ORP4A, ORP4C, OSH1, OTP43, OVA1, OVA2, OXS2, OXS3,
PAB4, PAD3, PAHX, PAL4, PAP1, PAP13, PAP18, PAP19, PAP2, PAP20, PAP29, PARP1, PATL2, PBC2, PBE1, PBP1, PCR11, PDCB4, PDE135, PDE149, pde194, PDE334, PDE340, PDF1.2c, PDIL1-4,
PDLP1, PDLP7, PECT1, PEI1, PELPK2, PEPC1, PER4, PERK1, PERK8, PEX11A, PEX11C, PEX11E, PFD6, PFK5, PG1, PGDH, PGI1, PGK1, PGL4, PGL5, PGP1, PGR3, PGR5-LIKE A, PGR7, PGSIP3,
PHB, PHB3, PHO1, PHOT1, Phox1, PHP, PHR1, PHS2, PHT1;2, PHT1;5, PHT1;8, PHT1;9, PHT4;1, PHT4;2, PHYLLO, PI, PI4K GAMMA 7, PID, PIF3, PIF7, PIN3, PIN4, PIN6, PIP1;5, PIP1B,
PIP1C, PIP5K3, PK1B, PLA-I{gamma}1, PLDDELTA, PLE, PLIM2b, PLP3a, PLR1, PLT2, PME3, PMI15, PNP-A, PnsB2, PnsB4, POLGAMMA1, POLGAMMA2, POR C, PP2-A1, PP2-A10, PP2-A13, PP2-A2, PP2-A9, PP2-B10, PP2-B14,
PP2-B5, PP2C52, PPAN, PPC1, PPC3, pPLAIIIbeta, PPX2, PR-1-LIKE, PRA1.B6, PRA1.G2, PRAF1, PRK, PRK1, PRK5, PRL, PRMT3, PRMT6, PROPEP2, PROT2, PRP39, PS1, PSAN, PSD, PSK1, PSK4,
PSK5, PSY1R, PTAC18, PTAC6, PTI1-4, PTL, PTR1, PUB13, PUB22, PUB23, PUB38, PUB43, PUM19, PUM2, PUM20, PUM4, PUM5, PUM7, PUP18, PUP2, PUP5, PUP6, PUX1, PUX3, PUX4,
PWP2, PXY, PYD1, PYE, PYK10, PYL4, PYL7, QRT2, RAB7A, RAB8, RABA1b, RABA1c, RABA1d, RABA1i, RABA2c, RABA4B, RABA4C, RAC10, RAC2, RAC3, RAD4, RAD9, RALFL13, RAP2.4, RBL14,
RBL15, RCAR1, RCE1, RCI2A, RCY1, REM22, REV, RFL1, RGF2, RGF5, RGL2, RGLG2, RGP1, RGS1, RHA1A, RHA2A, RHA2B, RHB1A, RHD1, RHD4, RHD6, RHM3, RIN4, RIP1, RIP2,
RIP4, RKP, RL4, RLK4, RLP16, RLP24, RLP29, RLP38, RLP56, RMA2, ROC3, ROC7, ROPGEF13, ROPGEF2, ROT4, RPA2, RPB5E, RPL, RPL12-B, RPL18AA, RPL9, RPN10, RPS14, RPS2, RPS4,
RPS6, RPT2, RPT5B, RPT6A, RR18, RR2, RR20, RR22, RRP41, RRS1, RSH2, RSZ22, RTFL2, RTFL20, RTFL3, RTFL9, RTNLB3, RUB1, RUG1, RUL1, RUP1, RUXF, RVE2, RXF12, SAC51,
SAM1, SAP130a, SAP7, SAT32, SCAB1, SCE1, SCP2, scpl10, scpl14, scpl20, SCPL27, scpl28, SCPL32, SCR, SD1-29, SDF2, SDG11, SDG14, SDG29, SDH4, SDP6, SDR1, SDR5, SDT, SE,
SEC, SEN2, SERAT2;1, SERK1, SERK2, SETH6, SEX1, SFP1, SFR2, SGP1, SGR9, SHA, SHB, SHM7, SHN1, SHP1, SHP2, SHV3, SHW1, SIAR1, SIG2, SIG4, SIGA, SIP2;1, SIR,
SK13, SK4, SK41, SKIP2, SKIP5, SKOR, SKS1, sks17, sks18, SKS6, sks9, SLAH1, SLAH2, SLD2, SLK1, SLP2, SLT1, SMO2-2, SMP2, SMT2, SNC4, SNOR37-2, SNOR95, SNRK2.2, SOG1,
SOL1, SON1, SOS2, SOS3, SP1L2, SP1L4, SPC98, SPDS1, SPH1, SPHK2, SPK1, SPL, SPL12, SPL15, SPL4, SPL5, SPS1, SPX1, SPX2, SPX4, SQS1, SR34b, SRF1, SRF6, SRF7,
SRFR1, SRG1, SRX, SSL1, ST2B, STN1, STP4, STP6, STY17, SUA, SUC5, SULTR2;1, SULTR4;2, SUMO5, SUP, SUS6, SUT4, SUVH9, SUVR1, SUVR2, SUVR4, SVL3, SVR7, SWC2, SWEET12,
SWEET13, SWEET2, SWEET4, SWI3A, SYD, SYP112, SYP42, SYP73, SYTB, SYTD, TAF2, TAFII59, TAPX, TAS1A, TAS1C, TAS3b, TBL14, TBL26, TBL28, TBL3, TBL32, TBL35, TBL36, TBL43, TBL6,
TBP2, TCP1, TCP20, TCP3, TCP4, TCP9, TED4, TES, TET5, TGA9, TH8, THO1, THX, THY-1, Tic20-V, Tic32-IVa, TIM17-2, TIM50, TIM8, TIP, TLP-3, TLP1, TLP10, TLP3, TLP9,
TMAC2, TMK1, TMKL1, TMN6, TMT1, tny, TOC120, TOC132, TOC34, TOE2, TOM22-V, TOPP6, TPLATE, TPR12, TPR16, TPR2, TPS11, TPS7, TRB2, TRFL10, TRM12, TRM13, TRM14, TRM15, TRM24,
TRM31, TRN2, TRP1, TT12, TT16, TT7, TY1, TYRDC, U2.2, U2.4, U2B'', U3B, UBA1A, UBC14, UBC29, UBC30, UBC35, UBC6, UBL5, UBP1, UBP16, UBP18, UBP20, UBQ10, UBQ12,
UCP5, UGD3, UGE1, UGE3, UGP2, UGT71B1, UGT71B5, UGT71C3, UGT72E1, UGT72E2, UGT73B2, UGT73B3, UGT75B1, UGT76E1, UGT85A1, UGT85A5, UGT87A2, UGT89B1, ULT2, UMAMIT17, UMAMIT21, UMAMIT22, UMAMIT23, UMAMIT26, UMAMIT41,
UMAMIT45, UMAMIT8, UMAMIT9, UNE12, UNE2, UNE6, UPL4, UPS1, URH1, UTR2, UVR3, VAL3, VAMP713, VAMP725, VAMP727, VAP27-2, VAR3, VAT1, VCL1, VDAC2, VIK, VIM2, VLN1, VLN2, VLN4,
VPS22, VPS26B, VPS28-1, VPS34, VPS35C, VPS46.2, VTE5, WAKL1, WAVE2, WAVH1, WHY3, WIH1, WIP1, WIP3, WLIM2b, WNK1, WOX10, WOX13, WOX14, WOX4, WOX7, WOX8, WPP1, WRKY15, WRKY17,
WRKY20, WRKY21, WRKY25, WRKY28, WRKY29, WRKY30, WRKY32, WRKY39, WRKY4, WRKY51, WRKY59, WRKY65, WRKY66, WRKY8, XBCP3, XCP1, XCP2, XERO1, XIF, XIG, XIP1, XLG2, XTH10, XTH11, XTH14,
XTH21, XXT3, XYL4, XYP2, YSL3, YSL5, YUC7, ZFP8, ZIF1, ZIFL2, ZIGA4, ZIP1, ZIP6, ZIP7, ZPR1, ZPR2, ZW18
